Achromatopsia
Homo sapiens, DisGeNET, all sources

UMLS: C0152200
Class: Disease or Syndrome

Score 0.3 or more (7):
- PDE6C (phosphodiesterase 6C)
- CNGA3 (cyclic nucleotide gated channel subunit alpha 3)
- CNGB3 (cyclic nucleotide gated channel subunit beta 3)
- GNAT2 (G protein subunit alpha transducin 2)
- ATF6 (activating transcription factor 6)
- PDE6H (phosphodiesterase 6H)
- RPGR (retinitis pigmentosa GTPase regulator)

Score 0.1 to 0.3 (4):
CNNM4, HBB, NBAS, CABP4

Score below 0.1, mostly text-mined (15):
CNTF PLXNA2 STS OPN1SW CACNA1F PAX6 RHO NR2E3 CRB1 NOC2L CC2D2A NYX COASY FRMD7 POC1B
